Disease: Hearing Loss, Noise-Induced
Species: Mus musculus
Database: Rat Genome Database disease ontology annotations
Description: Hearing loss due to exposure to explosive loud noise or chronic exposure to sound level greater than 85 dB. The hearing loss is often in the frequency range 4000-6000 hertz.
Identifier: DOID:9002910
Synonyms: Acoustic Trauma
Parent terms: is a sensorineural hearing loss
Evidence codes: EXP inferred from experiment; IDA direct assay; IEP expression pattern; IMP mutant phenotype; ISO sequence orthology

Genes annotated directly (58):
- Arc (activity regulated cytoskeletal-associated protein): ISO PMID:17275194
- Bdnf (brain derived neurotrophic factor): IEP PMID:19925854; IMP PMID:22723694; ISO PMID:17275194
- Calb1 (calbindin 1): ISO PMID:22428005
- Cat (catalase): severity, ISO PMID:18212468 | susceptibility, ISO PMID:17567781 | treatment, IEP PMID:23179931
- Ccl2 (C-C motif chemokine ligand 2): IEP PMID:17081714
- Ccr2 (C-C motif chemokine receptor 2): IMP PMID:17075702
- Cdh23 (cadherin related 23 (otocadherin)): ISO PMID:16598924
- Cdkn1a (cyclin dependent kinase inhibitor 1A): IEP PMID:21187137
- Cfi (complement component factor i): ISO PMID:23727008
- Cntn1 (contactin 1): ISO PMID:22044737
- Gabra1 (gamma-aminobutyric acid type A receptor subunit alpha 1): ISO PMID:22428005
- Gad1 (glutamate decarboxylase 1): ISO PMID:22428005
- Gap43 (growth associated protein 43): ISO PMID:22428005
- Gjb2 (gap junction protein, beta 2): ISO PMID:15224875
- Gstm1 (glutathione S-transferase, mu 1): susceptibility, ISO PMID:19643173
- Gstt1 (glutathione S-transferase, theta 1): susceptibility, ISO PMID:16535824
- Hif1a (hypoxia inducible factor 1, alpha subunit): treatment, IDA PMID:21787680
- Hspa1a (heat shock protein family A (Hsp70) member 1A): ISO PMID:17009596
- Hspa1b (heat shock protein family A (Hsp70) member 1B): ISO PMID:18813331
- Hspa1l (heat shock protein 1-like): ISO PMID:17009596
- Icam1 (intercellular adhesion molecule 1): ISO PMID:19213042
- Igf1 (insulin-like growth factor 1): ISO PMID:16585854
- Il6 (interleukin 6): ISO PMID:16429448
- Kcne1 (potassium voltage-gated channel, Isk-related subfamily, member 1): ISO from CTD PMID:16823764
- Kcnq1 (potassium voltage-gated channel, subfamily Q, member 1): ISO from CTD PMID:16823764
- Kcnq4 (potassium voltage-gated channel, subfamily Q, member 4): ISO from CTD PMID:16823764
- Mir107 (microRNA 107): ISO from CTD PMID:23472202
- Mir10a (microRNA 10a): ISO from CTD PMID:23472202
- Mir130b (microRNA 130b): ISO from CTD PMID:23472202
- Mir146b (microRNA 146b): ISO from CTD PMID:23472202
- Mir183 (microRNA 183): ISO from CTD PMID:23472202
- Mir186 (microRNA 186): ISO from CTD PMID:23472202
- Mir190b (microRNA 190b): ISO from CTD PMID:23472202
- Mir200c (microRNA 200c): ISO from CTD PMID:23472202
- Mir30d (microRNA 30d): ISO from CTD PMID:23472202
- Mir30e (microRNA 30e): ISO from CTD PMID:23472202
- Mir325 (microRNA 325): ISO from CTD PMID:23472202
- Mir331 (microRNA 331): ISO from CTD PMID:23472202
- Mir339 (microRNA 339): ISO from CTD PMID:23472202
- Mir381 (microRNA 381): ISO from CTD PMID:23472202
- Mir429 (microRNA 429): ISO from CTD PMID:23472202
- Mir532 (microRNA 532): ISO from CTD PMID:23472202
- Mir674 (microRNA 674): EXP from CTD PMID:23472202
- Mir99b (microRNA 99b): ISO from CTD PMID:23472202
- Mmp7 (matrix metallopeptidase 7): IMP PMID:23100416
- Nob1 (NIN1/RPN12 binding protein 1 homolog): ISO PMID:21219967
- Nr3c1 (nuclear receptor subfamily 3, group C, member 1): ISO PMID:31071644
- Ogg1 (8-oxoguanine DNA-glycosylase 1): ISO from CTD PMID:24599382 | susceptibility, ISO PMID:24599382
- Pon2 (paraoxonase 2): susceptibility, ISO PMID:23327886
- Proc (protein C): treatment, ISO PMID:25108045
- Ptger4 (prostaglandin E receptor 4 (subtype EP4)): resistance, IMP PMID:22198478
- Sell (selectin, lymphocyte): ISO PMID:22044737
- Slc26a5 (solute carrier family 26, member 5): IEP PMID:24376553
- Sod1 (superoxide dismutase 1, soluble): severity, IMP PMID:10436316 | susceptibility, ISO PMID:19895330; ISO PMID:22931816
- Sod2 (superoxide dismutase 2, mitochondrial): susceptibility, ISO PMID:15345661; ISO PMID:20534900
- Src (src proto-oncogene, non-receptor tyrosine kinase): treatment, ISO PMID:21840347
- Taok1 (TAO kinase 1): ISO from CTD PMID:23472202
- Tnf (tumor necrosis factor): ISO PMID:19051071

Shown not to apply (3):
- Cdh23 : no association, ISO PMID:16598924
- Gstm1 : no association, ISO PMID:16535824
- Gstt1 : no association, ISO PMID:15811702
